VEGFR2 mediated cell proliferation
Rattus norvegicus, Reactome, Enrichment Map gene sets

Identifier: 10186343
Note: members projected from human orthologs

Genes (14):
Src Rasa1 Sphk1 Kras Prkcz Pdpk1 Nras Prkcb Vegfa Prkcd Plcg1 Hras Prkca Kdr
